IGLC7 (Homo sapiens): relations recorded in curated interaction databases

IGLC7 interacts with IGLL5 (IntAct) [PMID 28514442]; UBE3A (IntAct) [PMID 29426014]; YWHAQ (IntAct) [PMID 28514442].
IGLC7 is in a complex with IGHA1 (IntAct) [PMID 14681455, 20176268]; IGHA2 (IntAct) [PMID 14681455, 20176268]; IGHD (IntAct) [PMID 14681455, 20176268]; IGHE (IntAct) [PMID 14681455, 20176268]; IGHG1 (IntAct) [PMID 14681455, 20176268]; IGHG2 (IntAct) [PMID 14681455, 20176268]; IGHG3 (IntAct) [PMID 14681455, 20176268]; IGHG4 (IntAct) [PMID 14681455, 20176268]; IGHM (IntAct) [PMID 14681455, 20176268].